# cardiac cell fate specification (GO:0060912)

Organism: Drosophila melanogaster
Source: FlyEnrichr library GO Biological Process GeneRIF
Set type: genes linked to the term through PubMed papers that mention both

Genes (13):
N, heph, eya, aop, tin, Mef2, eve, Act42A, Delta, mid, abd-A, H15, pnr
